microRNA set: mRNA 5'-UTR binding (GO:0048027)
Species: Mus musculus
Database: miEAA, GO Annotations indirect mature

microRNAs (99):
mmu-let-7b-5p, mmu-miR-362-3p, mmu-miR-448-5p, mmu-miR-433-3p, mmu-miR-466i-5p, mmu-miR-145a-5p, mmu-miR-706, mmu-miR-497a-5p, mmu-miR-3064-5p, mmu-miR-653-5p, mmu-miR-200a-3p, mmu-miR-3087-3p, mmu-miR-3058-5p, mmu-miR-93-5p, mmu-miR-20b-5p, mmu-miR-3082-5p, mmu-miR-181a-5p, mmu-miR-1894-5p, mmu-miR-195a-5p, mmu-miR-338-3p, mmu-miR-3473d, mmu-miR-302d-3p, mmu-miR-804, mmu-miR-129-2-3p, mmu-miR-691,
mmu-miR-24-3p, mmu-miR-412-5p, mmu-miR-302b-3p, mmu-miR-125b-2-3p, mmu-miR-340-5p, mmu-miR-3073a-5p, mmu-miR-302a-3p, mmu-miR-665-3p, mmu-miR-344d-3p, mmu-miR-322-5p, mmu-miR-295-3p, mmu-miR-2136, mmu-miR-1907, mmu-miR-324-3p, mmu-miR-3102-3p, mmu-miR-320-3p, mmu-miR-298-5p, mmu-miR-802-5p, mmu-miR-106b-5p, mmu-miR-674-5p, mmu-miR-686, mmu-miR-590-3p, mmu-miR-129-1-3p, mmu-miR-141-3p, mmu-miR-1195,
mmu-miR-149-5p, mmu-miR-3060-3p, mmu-miR-5120, mmu-miR-20a-5p, mmu-miR-10b-5p, mmu-miR-294-3p, mmu-miR-470-5p, mmu-miR-466l-5p, mmu-miR-129-5p, mmu-miR-532-3p, mmu-miR-15b-5p, mmu-miR-9-5p, mmu-miR-668-3p, mmu-miR-339-5p, mmu-miR-291a-3p, mmu-miR-15a-5p, mmu-miR-337-3p, mmu-miR-410-3p, mmu-miR-30e-5p, mmu-miR-363-5p, mmu-miR-1930-5p, mmu-miR-1950, mmu-miR-3065-5p, mmu-miR-3079-3p, mmu-miR-344e-3p,
mmu-miR-3089-5p, mmu-miR-186-5p, mmu-miR-759, mmu-miR-223-3p, mmu-miR-709, mmu-miR-370-3p, mmu-miR-876-5p, mmu-miR-466d-5p, mmu-miR-17-5p, mmu-miR-503-5p, mmu-miR-466i-3p, mmu-miR-329-3p, mmu-miR-350-3p, mmu-miR-16-5p, mmu-miR-10a-5p, mmu-miR-3085-3p, mmu-miR-466f-3p, mmu-miR-1199-5p, mmu-miR-301b-3p, mmu-miR-224-5p, mmu-miR-343, mmu-miR-3470b, mmu-miR-106a-5p, mmu-miR-466k
